# LAMB3 (laminin subunit beta 3)

Organism: Homo sapiens
Source: TFLink, small- and large-scale evidence

Targets (7):
OR2T33, ZC3H11B, KBTBD4, HBG2, FMN2, LMNA, NDUFS3
